Organism: Schizosaccharomyces pombe
Source: Gene Ontology annotations
Aspect: molecular function
Evidence codes: IBA biological aspect of ancestor; IDA direct assay; IEA electronic annotation; ISS sequence or structural similarity

Genes annotated directly (4):
- agl1 (maltose alpha-glucosidase Agl1): enables, IDA PMID:11298744; IDA PMID:16911511; IEA
- gto1 (alpha-glucosidase): enables, IEA; ISS
- gto2 (alpha-glucosidase): enables, IEA; ISS
- mal1 (maltase alpha-glucosidase Mal1): enables, IDA PMID:18556189; IEA; IBA

GO term: alpha-1,4-glucosidase activity
Catalysis of the hydrolysis of terminal, non-reducing alpha-(1->4)-linked alpha-D-glucose residues with release of alpha-D-glucose.
Identifier: GO:0004558
Parent terms: is a alpha-glucosidase activity
